anon-63BC-T3 (uncharacterized protein)
Drosophila melanogaster, TFLink, small- and large-scale evidence

Targets (19):
- BuGZ (Bub3 interacting GLEBS and Zinc finger domain protein)
- CG10947 (uncharacterized protein)
- CG14047-RF
- CG34054 (uncharacterized protein)
- CG34054-RA
- CG43066 (uncharacterized protein)
- CG43658 (uncharacterized protein)
- CG6040 (uncharacterized protein)
- eIF2beta (eukaryotic translation initiation factor 2 subunit beta)
- fax (failed axon connections)
- goe (gone early)
- Gycbeta100B (Guanylyl cyclase beta-subunit at 100B)
- LSm7 (Like Sm 7)
- nxf4 (nuclear export factor 4)
- Obp99b (Odorant-binding protein 99b)
- PsGEF (Protostome-specific GEF)
- Serinc (Serine incorporator)
- TMS1-RA
- unc-5 (unc-5)
